# Ketobemidone Action Pathway

Organism: Mus musculus
Source: SMPDB, Enrichment Map gene sets
Note: members projected from human orthologs

Genes (25):
Adra1a, Atp1a1, Atp1a2, Atp1a3, Atp1b1, Atp1b2, Atp1b3, Cacna1a, Cacna2d2, Cacnb1, Chrna4, Chrnb2, Drd1, Grin1, Grin2a, Htr1a, Kcnd2, Oprm1, Pcsk2, Pomc, Scn10a, Scn1b, Slc6a2, Slc6a3, Slc6a4

Identifier: SMP0000690
